# positive regulation of membrane potential

Organism: Mus musculus
Source: Gene Ontology annotations
Aspect: biological process
Evidence codes: IEA electronic annotation; IMP mutant phenotype; ISO sequence orthology; ISS sequence or structural similarity

Any process that activates or increases the frequency, rate or extent of establishment or extent of a membrane potential, the electric potential existing across any membrane arising from charges in the membrane itself and from the charges present in the media on either side of the membrane.

Genes annotated directly (4):
- Ank3 (ankyrin 3, epithelial): involved in, ISS; ISO
- Glrx (glutaredoxin): involved in, IEA; ISO
- Ucn3 (urocortin 3): involved in, ISO; IEA
- Vps54 (VPS54 GARP complex subunit): involved in, IMP PMID:24349357

Genes annotated directly: involved in, ISO (6):
Drd1, Gimap3, Gimap5, Gria1, Pias3, Slc34a1

Further genes annotated to more specific terms (16):
Akt1, Bad, Bid, Ctns, Gsk3b, Hnf1a, Mapt, Mfn1, Mfn2, Mtln, Myc, Ndufc2, Nnt, Prkn, Tmem135, Vcp

Identifier: GO:0045838
Synonyms: elevation of membrane potential; up regulation of membrane potential; up-regulation of membrane potential; upregulation of membrane potential
Parent terms: is a regulation of membrane potential
Child terms with annotated genes: positive regulation of mitochondrial membrane potential (16)
